# SNAP91

Organism: Homo sapiens
Source: Harmonizome dataset Pathway Commons Protein-Protein Interactions
Set type: interacting protein
Association: protein-protein associations from low-throughput or high-throughput protein-protein interaction data
Measurement: association by data aggregation

synaptosomal-associated protein, 91kDa.  (NCBI Entrez Gene Database, 9892)

Genes (18):
- PLCG1 (phospholipase C gamma 1)
- OGT (O-linked N-acetylglucosamine (GlcNAc) transferase)
- AP2A2 (adaptor related protein complex 2 subunit alpha 2)
- NECAP1 (NECAP endocytosis associated 1)
- EPS15 (epidermal growth factor receptor pathway substrate 15)
- PKM (pyruvate kinase M1/2)
- EPN1 (epsin 1)
- AMPH (amphiphysin)
- ACIN1 (apoptotic chromatin condensation inducer 1)
- SYNJ1 (synaptojanin 1)
- AP2M1 (adaptor related protein complex 2 subunit mu 1)
- CLTC (clathrin heavy chain)
- AP2B1 (adaptor related protein complex 2 subunit beta 1)
- TUBA1B (tubulin alpha 1b)
- DENND1A (DENN domain containing 1A)
- AP1B1 (adaptor related protein complex 1 subunit beta 1)
- BIN1 (bridging integrator 1)
- IFT54 (intraflagellar transport 54)

Link: http://www.ncbi.nlm.nih.gov/gene/9892
